GO term: microtubule-based process
Species: Sus scrofa
Database: Gene Ontology annotations
Description: Any cellular process that depends upon or alters the microtubule cytoskeleton, that part of the cytoskeleton comprising microtubules and their associated proteins.
Identifier: GO:0007017
Parent terms: is a cellular process
Child terms with annotated genes: microtubule cytoskeleton organization (417); microtubule-based movement (315); microtubule organizing center organization (77); spindle elongation (8); spindle midzone assembly (9)
Aspect: biological process
Further genes annotated only to more specific terms: 615
Evidence codes: IBA biological aspect of ancestor; IEA electronic annotation

Genes annotated directly (2):
- KIFC3 (kinesin family member C3): involved in, IBA
- MAP3K11 (mitogen-activated protein kinase kinase kinase 11): involved in, IBA; IEA

Genes annotated directly: involved in, IEA (31):
DCTN2, DNAH14, DNAH2, DNAJB13, DNAL4, DYNLL1, DYNLL2, HTT, LOC100127131, LOC100155138, LOC100158003, LOC100510930, P02554, PAFAH1B1, POC1B, RSPH1, TUBA1A, TUBA1B, TUBA4A, TUBA8, TUBAL3, TUBB, TUBB1, TUBB2B, TUBB3,
TUBB4A, TUBB4B, TUBB6, TUBD1, TUBE1, TUBG2
